Gene set: Bone Marrow-L2-Natural Killer CD56+
Species: Homo sapiens
Database: Enrichr library Azimuth 2023
Set type: marker genes of a cell type
Resource: https://azimuth.hubmapconsortium.org/

Genes (9):
- XCL1 (X-C motif chemokine ligand 1)
- KLRC1 (killer cell lectin like receptor C1)
- IL18RAP (interleukin 18 receptor accessory protein)
- KLRD1 (killer cell lectin like receptor D1)
- KLRF1 (killer cell lectin like receptor F1)
- IL2RB (interleukin 2 receptor subunit beta)
- NCAM1 (neural cell adhesion molecule 1)
- TNFRSF18 (TNF receptor superfamily member 18)
- XCL2 (X-C motif chemokine ligand 2)
